microRNA set: CCACCGA
Species: Sus scrofa
Database: miEAA, miRBase Seed family mature

microRNAs (1):
ssc-miR-181d-3p
